# receptor-mediated endocytosis involved in cholesterol transport

Organism: Xenopus tropicalis
Source: Gene Ontology annotations
Aspect: biological process
Evidence codes: IBA biological aspect of ancestor

A receptor-mediated endocytosis process involved in intracellular cholesterol transport.

Genes annotated directly (1):
- ldlr (low density lipoprotein receptor): involved in, IBA

Identifier: GO:0090118
Parent terms: is a receptor-mediated endocytosis; is a intracellular transport; part of intracellular cholesterol transport
